plasma membrane phospholipid scrambling
Caenorhabditis elegans, Gene Ontology annotations

The movement of a population of phospholipid molecules from one leaflet of the plasma membrane bilayer to the opposite leaflet, resulting in loss of lipid asymmetry and surface exposure of phosphatidylserine (PS) and phosphatidylethanolamine (PE).

Identifier: GO:0017121
Synonyms: PL scrambling
Parent terms: is a plasma membrane organization; is a phospholipid translocation
Child terms with annotated genes: phosphatidylserine exposure on apoptotic cell surface (2)
Aspect: biological process
Evidence codes: IBA biological aspect of ancestor; IDA direct assay; IEA electronic annotation

Genes annotated directly (3):
- epg-3 (Ectopic P granules protein 3;Transmembrane protein 49): involved in, IEA
- scrm-1 (Phospholipid scramblase): involved in, IDA PMID:17401362; IEA; IBA
- atg-9 (Autophagy-related protein 9): involved in, IEA

Genes annotated directly: involved in, IEA; IBA (7):
scrm-8, scrm-2, scrm-7, scrm-5, scrm-3, scrm-4, scrm-6

Further genes annotated to more specific terms (1):
ced-8
